Organism: Mus musculus
Source: MSigDB 2026.2.Mm, Mammalian Phenotype Ontology

Members (13):
Or10ad1c, Scn1a, Slc18a2, Slitrk4, Gnal, Cntnap2, Drd2, Arhgap32, Celf6, Atp6v1b1, Or5an6, Shank3, Slc6a3

Set: MP_ABNORMAL_OLFACTORY_BEHAVIOR
any anomaly in the actions, reactions, or performance of an organism in response to an odor
Exact source: MP:0020852
